vesicle fusion with Golgi apparatus
Danio rerio, Gene Ontology annotations

The joining of the lipid bilayer membrane around a vesicle to the lipid bilayer membrane around the Golgi.

Identifier: GO:0048280
Parent terms: is a vesicle fusion; is a Golgi organization; part of Golgi vesicle transport
Aspect: biological process
Evidence codes: IBA biological aspect of ancestor

Genes annotated directly: involved in, IBA (7):
- bet1 (Bet1 golgi vesicular membrane trafficking protein)
- sec22bb (SEC22 homolog B, vesicle trafficking protein b)
- yipf4 (Yip1 domain family, member 4)
- yipf5 (Yip1 domain family, member 5)
- vamp7 (vesicle associated membrane protein 7)
- vti1a (vesicle transport through interaction with t-SNAREs 1A)
- sec22ba (SEC22 homolog B, vesicle trafficking protein a)
